Organism: Homo sapiens
Source: Enrichr library TRANSFAC and JASPAR PWMs
Set type: genes with a predicted binding motif of a transcription factor near the promoter
Resource: http://jaspar.genereg.net/html/DOWNLOAD/

Genes (1398):
MCAT NUDT18 PLEKHA3 WBP11 FYTTD1 PPP6C PURB EMC8 ADNP2 ATG3 B3GNT4 CLTB CHID1 PRR3 DAND5 SDF2 PRKCZ DCAF1 XRCC2 CIP2A LDHC C11orf87 ZNF576 IFNL2 TOR1B
HOXC10 TRIM47 RPL34 KICS2 BTG3 MGME1 DNAJC27 MTCL1 CTSB DUS4L GALP FBXO21 OR51I2 NEDD4L RCE1 GPAM PPARGC1A TM2D2 SLC16A14 RHOQ YTHDF1 HBG2 IMPDH2 MCF2L RETREG1
SLC22A17 ARHGEF40 CCK DEPDC4 PPP6R3 PNPLA4 LRRC75B NNMT MICAL1 UBE2H KLK8 MPDZ NMNAT1 PPP1CA MUC13 RNF113B BICD2 CMC2 ZNF468 OTOF SHBG CDADC1 HAUS2 FUT7 ADAD1
WDR82 NRXN2 ACSL5 GPR50 IFT27 TTN ILF3 BCAS2 SLC35A2 TBC1D14 CTDP1 KLF16 PCGF5 SYNPO2 GTF2H3 PFN3 CFLAR GLOD4 GNG7 ACAD9 ARL4D IL23A NOL11 PPA2 SEMA4C
PPP2R2A AP1G1 NEFH PRR14 CXCL16 MGAT5B PGGT1B PRPF4 SPHK2 CDC5L KIAA1217 RILPL2 NTSR2 ISL2 CGB2 CLUL1 TAF7L RPS8 SPATA31A1 TCEAL6 TEX11 TAC1 NUBPL PSMG3 RING1
CXCL2 TMF1 NAPSA DNAJB12 RPS14 NR2E1 DIAPH2 NDUFA5 RCAN1 PUM3 GSAP EVI2A RUSC1 MAPK8IP2 GABRB3 MED18 CYB561 ZNF526 PHIP ZNF335 MAPKAPK5 NSUN7 SYNGR1 GCC1 CASC3
THEMIS CEP192 AIF1 RTL8A FAM220A REEP5 AIMP2 NR4A1 SYCP1 SELENOO NAGK SEC61B HPD KCTD8 FBXO28 NECAP1 WAS CYREN ABTB1 GPR174 GPS2 MTHFSD RNASEH1 CLDN3 FAM167A
APMAP WFDC3 ABHD11 ZNF460 HSPH1 RAD23A AHI1 GCKR BET1L SEMA4F CNOT12 TRA2A NOL4 GPR3 GPCPD1 ESS2 GPC1 ZNF845 LENEP RHOV TRAK1 EMC10 NF2 PRR23C KCTD1
HES4 C19orf12 H3C15 AAGAB OCIAD1 CSNK1G2 TRAPPC1 FBXO11 GYPC DSTYK HNRNPA0 LRATD2 HSP90AB1 SMARCAD1 JPH3 RAB11FIP3 PTGER1 PWWP2B TTC28 KIF11 BRAF ZNF48 KCTD20 PLP2 KLF4
LIG4 GTF2H1 PHLDB2 ALG5 SPATA31A5 PLEKHH3 FLT1 SPATA6 GEM LAMP2 RABGGTA MAGEA9 TRIM29 ZNF610 RBBP6 DIRAS1 BCKDHA ZNF772 TMEM187 ZMIZ1 MCM10 ZNF83 PTRH1 TUBB2A CEP57
CCER1 HMGCS1 TXNL1 FABP3 PTS RSL24D1 SIAE ADD1 CHMP3 SYN1 MIDN TMEM160 RPL21 IFNLR1 ZNF593 DMBT1 TUBA1C CLPTM1 PDE7A ST3GAL5 ZNF23 RPL11 AMD1 ZZEF1 RSPH1
IRF2BPL SMARCC2 NAA80 SLC25A33 IL10RA HS3ST3A1 CUL4B RPH3AL DMTF1 ZDBF2 PDE7B NADK DDX10 SLC41A3 HDLBP PI15 HECA ALDH3B1 FAM117A RBM42 RPRD1A KRTAP13-1 UCHL5 CYCS SAMD4B
TMTC4 NFE2L2 KCNF1 TCF3 DHRS1 CENPV DHODH MYO9B ZCCHC17 PARN ZMYND15 ALS2 RFNG SUV39H2 TMEM242 CTC1 MYH11 CASKIN2 FKBP11 BRF1 ACIN1 BAIAP3 DNAJA2 CUTA ZNHIT2
DENND1B RELB RNF44 RPS12 MIEF2 RPS29 DDX60 MOAP1 PSIP1 ZNF77 HEATR9 PEX11B RNF139 SLC49A4 ZNF200 POLR1H YPEL5 LIPT1 EXTL1 VGF DBP OLR1 PIAS3 CCDC144NL PROCR
CNPY1 LRRC8A THOC1 METTL13 RIMS2 CSRNP1 SRXN1 ATRX ZDHHC1 PDAP1 ATP9B GPR6 TEX14 CD5 ITGA7 GTF2E1 MED4 APTX JOSD1 EDARADD COPE LPCAT4 MRGPRF MAFF PRSS27
ADCY5 ABCG2 METTL27 GPN3 CDC37 RPS21 ASIC4 MLF1 NFKB2 ZNF547 MCAM EEF2 TMEM105 KIF15 CENPW LTK MED29 TMEM144 ST6GAL1 CCL19 GGA1 PMS2 PER2 TTC1 PITX2
SMAD1 PDCD1 USP9X VEPH1 MAN1B1 TRPM2 TRIP6 CELF6 NEUROD4 ADAMTS6 EXO1 ABHD16A PHF7 CASP9 SIDT2 UBE2D2 DUSP22 TRIM28 ZNF34 FXYD4 CDK11B TMEM121B ATOH8 SNAP25 ZNHIT6
LEFTY1 ZNF317 NIT1 CMIP CD300A AP3B2 PSMD3 AMPD2 SPATA31G1 SLC23A2 KIF5C TUBD1 AVPI1 XRN2 CD2BP2 ZBTB14 GTF3C1 XPNPEP3 ARIH2 WDR5 MEAF6 GCNT7 FOXL2NB NIBAN2 DUSP14
PEX10 FMC1 RNPS1 ZDHHC7 MFSD12 GH2 TDRD5 PSMB11 TNRC6B ZNF239 LY86 ATP5MC1 PGAP2 KIF25 PTPRR NELFA PAWR STXBP3 METTL4 RPL31 LOC100287428 SCFD1 CRYBB2 DAAM2 H2AC16
UBQLN1 ECE1 PTPN3 SLC6A4 TRIM39 MPDU1 RNF182 KLF11 ZNF57 DDX17 SKAP2 GPR20 GGT1 GPR146 CLCN3 LRRTM2 VDR IGF1 CPA5 USP19 PEG3 RAN TMEM128 BEX1 DVL1
CD52 GDF15 CREB3L2 ZNG1A SPATC1L SKIL AP3M2 PRICKLE1 NSMF MSANTD2 GALC OGDH ACTR3B UBE2J1 OBP2A COQ7 MOV10L1 PNMA3 RENBP RASD1 CREM SNX5 LGR5 PFAS APCDD1
C2orf69 SLC27A6 RP9 NKRF CNDP2 POLB TMEM39A TM7SF3 KIF1A HK2 H1-7 SIK1 STX12 LCNL1 TTC9C ADAP2 USP38 SUMO3 A1BG H2BC12 TNFAIP1 ATP5F1D WFDC1 YTHDC1 TTK
SLC13A3 COL9A2 TRIM16 RUNX1 CD2AP TRAP1 NR4A2 PAQR3 CLDN12 ATG5 ARHGEF16 CYP51A1 HOXC4 SELENOS EPS8L3 DCUN1D3 GTF2F1 CMKLR1 HYAL3 AXDND1 KRI1 PIP4K2A SDR39U1 ICE2 BARHL2
AP1AR PLGRKT ASPHD1 GNB4 PARK7 SOHLH1 PTPRS ESYT1 H2AC8 SUMF1 LETM2 ALDH1L1 PRKAR1A TTC3 SLC17A2 MRPS10 CDH13 MALSU1 FAM135A BIRC3 CLDN15 ZNF410 MYH10 RAB3A CCDC43
RNASE2 ADHFE1 DIO2 MSX2 STOM WIPI1 SMAP1 ECHS1 GPBP1 SRC COLGALT1 NOC4L BDP1 PLPP3 WASHC3 ORAI1 FBXL20 MAMSTR TP53INP2 CDV3 ZFAND2B NOLC1 YWHAH OCRL NUP98
EIF3H LARP7 AUP1 FBXO33 RALGAPA1 CBY3 FNBP1L OR56A1 SLC25A39 CALML4 LMTK2 GALNT4 NKAPL TAF12 ZNF571 SGO1 TBC1D17 SART3 HAS2 TRMT44 PDP1 ZNF582 ZNF345 FASTKD3 NAF1
GART DNAI2 CAPN3 MTURN IRX4 RTBDN STK40 FSCN1 ZNF718 LMCD1 RPLP2 PLEKHM1 PPP1R15A INVS MRPL20 PPP1R12C SDF4 STAG3L4 BLTP1 CDC25C STAT3 BSN RNF20 TRIM66 LDHA
GON4L DDX19A LUZP1 TTC16 SLC18A1 GNAS NMU CHPF RNMT ID2 GLT6D1 EIF1AX ZNF10 RBBP8 CD7 MESP1 THRAP3 ARHGEF7 FDX1 RBP5 NAT14 CRH SPMIP3 NUP214 ABCA12
TAF4B FRAT1 RDH13 GDPD1 PSMA8 PLEKHG4 TNS2 RAB11B PRMT9 RPS25 PLCD3 DUSP1 IGSF8 ZNF263 PPM1D TMEM170A TFRC FAM177A1 CITED1 FAM174A TH AREG SDR16C5 WDR45 PPM1A
BEND4 GORAB ZFP90 PCK1 MRPS18A HPSE IL17C ETV2 ZBTB37 FN3KRP CCDC154 SLC27A4 CGA ZBTB43 MIX23 WSB1 BRI3 EMC3 DPYSL3 SMCHD1 SOX14 RPP14 ATXN1L GADD45B EVI5L
G3BP2 BACH2 PEX11G IHH NR4A3 KLC4 TAF10 ETV3 XIRP2 EIF2AK4 NUP155 ARG2 DAP GNRH2 SLC12A8 RAD51C TAF1C NEK9 ASXL3 NFX1 DHX36 PARD6A HM13 POP5 ELAVL1
KCNE4 PTH2 CCDC138 SYAP1 SGIP1 FBXW7 PABIR1 ING4 LDAH IL32 ZNF501 KIAA0930 MAPDA HYI CNGA4 HPS4 LRRC3 HAUS5 TOMM70 TENT5A CALCA CCDC47 RPL3 SLC16A11 UBALD1
RNH1 NOAZFP CFP THADA POLR1F PABPC1 TMEM86A IFT20 GJA4 FCN3 FKBP3 GLYR1 CCDC124 TGIF2-RAB5IF PSME3 ZNF426 MAF FGF19 NEURL1B SYNGAP1 PKP4 SYNPO D2HGDH TRAPPC4 TMEM169
CDH26 ZNF180 ALKBH4 SPAG4 CDK11A POLR2J2 RRP1 NME6 ZNF839 BAHD1 GSTO2 ZNF575 CHD7 FCHSD2 QTRT2 IFRD1 PHF8 TAB3 S1PR2 ID1 PDXK RPS27 NSMCE3 SOWAHA ACD
KLK7 SIAH1 FAM50A HSPBAP1 ZNF449 RPL35 HNRNPH1 SCYL3 SUSD5 GTF2E2 ZNF543 DCAF4 KMT5B ULBP1 VPS37B HSD17B7 USP48 CCDC83 NIF3L1 BIRC7 SPAG6 DUSP23 CARNMT1 ZNRD2 GABARAPL1
GPM6B RHOXF2 TMEM259 CHMP1B SHC1 XBP1 MTRNR2L4 TIPIN SLC29A4 PIGP RGPD2 PINX1 FDXR INTS7 AGT HNRNPUL2 SLC41A1 CEP15 FADS1 NT5C3A CSNK1D DDX51 TBC1D25 C1orf35 ATP5ME
NLRP14 CTDNEP1 CENPE YY1AP1 SLC25A37 WDR11 SLC66A2 C1orf74 ZIM2 LRIF1 PLAGL1 HAS1 RFX1 USP30 C6orf62 LPP CALR3 CARTPT TBC1D1 ASB11 FAM163B SLC12A9 PLA2G6 FEZF1 CNIH4
ZNF121 CALM3 MOB3C TMPRSS6 PAK1 GSTA5 TDP1 GATA2 UBE2S TEAD1 SEC14L1 CCNI CCDC169 KDM2B RAB6A EIF4A2 OPA3 KNL1 ADCK5 DDX53 SLC38A4 TNRC6C ICAM1 TCEAL2 DEDD2
MITF FAHD2A TLX1 ETF1 THAP3 EXOC6B ZNF511 ZNF561 GUK1 LRRC34 TSGA10 NUP133 MYRF ST13 SLC25A22 ELL2 UBN1 KYAT1 BRD2 ZFP36L1 SF1 RAB5IF YY1 DDX42 PDZD8
FASN EPB41 COX8A CRB3 RASAL2 LYZL6 EIF2D IL17REL HCFC1 YIF1A KMT2E TSPO ZNF473 HOXD8 CCN4 ZNF207 LYSET TSC22D3 ABITRAM ZFP14 FFAR3 MAGEA9B ZNF595 FAM131A TMEM147
NF1 BEST4 PTCD1 SUN1 POTEB CFAP263 CNNM4 OXSR1 COA4 FKBP15 SENP2 ZBED3 UPF1 GCFC2 IFTAP UBA52 ZNF331 SMIM21 NEDD1 RND1 NDUFB2 ENDOV EEF1D GPSM3 FSTL4
MRPS30 FAHD2B DIO3 FOS FLOT2 RPUSD1 PIKFYVE HDX IFNGR2 DDO HS3ST2 SCRT1 ISG20 N4BP1 EVA1C UFSP2 LARS1 TMEM143 ZNF143 CSDC2 HSPA14 SLC25A19 CLDN6 STAG3L1 MAOA
SLC25A25 TGIF2LY CDS1 GAST TBC1D32 AASDHPPT UBQLN3 KLC1 ZNF76 AASDH GMEB2 MSI2 TEX55 CSH1 ZNF334 CAMK2D NWD1 HTR1D FBXO34 REEP1 CHMP1A ZFYVE27 LEKR1 ZNF182 NSMCE1
BUD31 ONECUT1 KRTAP10-5 NR6A1 CLMP HSP90B1 PABIR3 MEF2C YWHAZ FPR2 JOSD2 C22orf42 HPS5 ZNF589 PER1 SLC6A17 SLC25A36 CDK16 PLPPR4 PROK2 MRPS15 PPIL3 PHB2 FGF6 DCAF8L1
GAL3ST2 MAD1L1 VASP GSTA4 CD248 DCPS ICA1 SST INPP5A SHISA2 ATP2A2 CDNF FKBP5 NKX2-3 C1QTNF1 ZBTB11 FAM89B PRX PHACTR3 CSTF1 SCML1 ZNF493 JAG1 APEX2 PITPNA
NCBP1 RAP2B CDO1 CEBPB PSMB7 ZNF19 METRN ACAA2 SLC8A2 PNISR FBH1 DPH6 SCYL2 P4HA2 ZC3H4 KLHL12 PATJ STAG3L2 MAP1LC3A RPS6KB2 CDC26 DPH3 BIRC2 CMTM5 OBSL1
BLTP2 H3C14 RGL3 CEPT1 FKBP2 ZDHHC16 COMMD7 NOTO WNT10A ANKRD53 DUSP8 POGLUT1 CTU2 SCRN3 CRABP2 PRKAG2 HOOK1 YTHDC2 CLSTN2 HIVEP1 TMEM198 MMP1 DNAI3 FAM76B SGSH
PBK METTL1 TGIF2 PDE4D STAG3L3 FBLIM1 CCNA2 SKA1 LDB1 EFCAB7 KATNIP DDX49 ADO EVA1A B4GALT2 RNF7 CALCR FNDC4 SEZ6L2 DGCR6 TPBG JUND CCR8 ANKRD33B EFCAB14
ZSCAN18 PPP1R10 PNPLA5 UBAC1 TFAP4 PLCH1 SULT4A1 SAXO6 TBX3 KHDC1L B3GAT3 PBRM1 RNF111 TTLL10 COA6 LOXL3 PMEPA1 PTPRU SPRED1 STARD3NL SNX33 LAP3 PAX6 UBL3 FN1
GOLGA8A RPL18 PCDHGA11 MVK MRPL17 MUC1 CINP CDC37L1 DUS2 YWHAH-AS1 CCDC169-SOHLH2 CALCRL FOXP1 SULT1C4 CDC14B BLK HOMER2 NAB2 ANKRD39 PCSK1 CERK TSC22D2 FANCM DNAJB6 ALKBH7
GOLPH3 RPP30 DKK1 CGB1 ZNF875 KRTAP5-3 TESMIN CLCNKB KRTAP10-7 UCN GTF2IRD1 AHCYL1 CDIP1 PAN2 MPZL3 MCFD2 TMEM91 RNF41 NAV2 ITPR1 CYB5R3 TBC1D13 SUMF2 DNAH1 C9
AURKC GGTLC2 CRK CREBZF B3GALT4 RRM1 RNF11 CYB5R4 TOMM34 HAX1 CCL4 LTBP1 EPHA2 AURKA MDN1 MLF2 TCAIM DNAJC9 FOSB RAB7A SPG7 SSBP1 RBKS SNRNP40 SON
ELP5 KISS1 ZNF761 ETNK1 KIAA0408 NSD2 TVP23A KLF13 UTS2B TGIF2LX ZNF266 GDF6 NID1 IRAK3 ERICH5 STK38L TRIM33 IRF2BP1 UTS2 MXRA7 MADD ANKRD28 HEBP1 PLA2G12B GLRX2
SCMH1 MYH6 HHAT TSPYL2 CCDC140 ANKRD37 CACNA1C ZNF502 LIPE BORCS5 ATAD2B TLCD3A IZUMO1 RNF166 NKAP GLI3 RNF19A GOLGA8B FAM107A DGAT1 COL20A1 ZNF555 RPP25 RAB39A DOCK9
PRC1 MAPK9 ACOX3 C12orf43 AP2B1 RNF114 ZNF28 ZFAND5 SRRD YME1L1 LSM10 PPP1R2 NLRC4 IKBKB DMD GH1 FYN MAGEA6 EDEM3 CAPS LRIG1 C18orf32 OCEL1 GALNT11 SLC31A1
CSTF3 SUPT6H CSTF2T DDX20 KIFAP3 VPS4B GUCA2B RANGAP1 TMEM39B RAB25 TARP ZFP64 TIPRL MAPK8IP3 EEF1AKMT3 NCOA7 RELA ARIH1 KLF9 ADCY8 TRIM22 SAMD8 UBE2V1

Gene list: ATF4 (human)
